Gene list: VIIIB (part 2 of 2)
Species: Homo sapiens
Database: Harmonizome dataset Allen Brain Atlas Adult Human Brain Tissue Gene Expression Profiles
Set type: tissue
Association: gene-tissue associations by differential expression of gene across tissues
Measurement: gene expression by microarray

High expression, continued:
PTPN4, ATAD3A, ALG10B, FUT5, MTMR8, PLEKHH3, NXF1, OCM2, ZNF426, SUMO2, LOC554206, TMEM198B, COL13A1, LTBP3, FAABTP, MACO1, MAMDC4, SQSTM1, VPS53, LATS1, LRRC37BP1, LONRF3, TIGD6, LOC100128174, PRSS3,
LINC00174, GFRA3, PRPF3, LSM2, SRGAP3, PRPSAP2, TMEM61, COG7, FCHO2, MREG, SLC25A27, XKR8, STRC, GOLT1A, FAT2, ANAPC10, ZNF836, ZNF182, SMTN, ZNF16, HNRNPH1, ST6GALNAC4, ACKR1, FOXR1, CADM3,
COL7A1, PKP2, KIFC1, ZNF77, RMND5A, MC1R, PCIF1, TFF2, CDH18, KRTCAP3, OSGEP, DTX1, CYB5A, LOC729839, INO80D, SDHA, PGBD3, RAD21, PAN2, GHSR, PRSS3P2, TMEM81, NUP160, RIPPLY2, FGF9,
PLCH2, ZNF398, SNORD22, RSBN1L, GRK4, H2AC4, POMT1, SELENOO, PHETA1, NSMAF, GGA1, EEF1D, LOC100287430, USP32P1, JAKMIP2, ZNF652, ZIK1, ELP4, MATCAP1, GPR153, CACNB4, OSGEPL1, LAT, PRSS42P, TAF5,
ARFGAP3, BARHL2, ACSM2B, C1orf35, LCOR, KDF1, LOC100132261, LOC100133299, NKAIN1, BSDC1, MTNAP1, LOC100131943, LIN9, CYB561D1, NFKBID, LOC338667, B3GALNT2, DCLRE1B, TSPAN4, SIRT4, S100PBP, POLR3F, ANKRD36C, TULP3, RAB37,
DDX27, TTTY6B, TNRC6A, AKT1, OBSL1, YY2, AKAIN1, ZBED4, IGLL3P, MMP24, ABCC10, YTHDC1, GNB3, ST18, AP5B1, H2AC8, ERCC6L2-AS1, GRM4, PRR3, GABPB1-IT1, RPL4, LGALS4, XKR6, ARIH2OS, HPCAL1,
FGF14, C16orf86, BTG1, ABCD2, PKN1, EPCIP-AS1, H3-5, SMPDL3A, ODF2, TRIM39, CDC23, NPIPA3, SECISBP2, NUP85, RBM39, MTERF4, BTN2A2, TAF1C, ZNF788P, STK26, ATRIP, TLCD3A

Low expression (1991):
CDK6, DPYS, CDH11, PDK4, SAMSN1, FOXO1, NR0B1, FGD3, ZNF710, ADRB2, TEK, C1RL, NR2F2, LY96, CMKLR1, PCDH18, TRIM14, ERF, CXCL14, PLPPR1, ZFHX4-AS1, ABCC4, RUNX2, SLITRK1, SAMD15,
PCYT1B, DLEC1, TLR7, SLIT2, CD38, CDV3, DEPDC7, HTR1D, FCGBP, C1QL1, CD68, LOC391334, CTAGE4, PEBP4, ABI3BP, MARCHF1, KCNA4, OLIG1, FCGR1BP, MAP3K8, OSBPL10, PRKG2, LCP2, LINC00320, PLA2G4A,
SLITRK2, LRP2, CENPE, TBL1Y, ZSCAN5A, SUMF1, SPPL3, CD84, DMGDH, DSC2, UTP25, SST, SCAND1, GNPDA1, VSTM2A, PID1, BIRC3, TAFA4, STON2, OR52N4, TFEC, MAOB, C21orf91, GAB2, GPR34,
KICS2, MEST, ARHGAP15, RHCG, DOCK4, OTX1, DNAAF1, GPD1L, CINP, ARHGAP6, NIPSNAP3A, CDC14A, MILR1, C4orf36, ASB5, NRP2, ARHGDIA, BCL2, PAPSS1, KLF5, HCLS1, ANGPTL4, SLC39A12, CYLD, PIK3AP1,
NEURL1B, LOC729722, ANKRD7, TM7SF2, TNFRSF10B, SGK3, TBL1X, CALU, ETV6, LORICRIN, HMOX1, BORCS5, CRH, APBB2, SUDS3, OVCH1, CTAGE11P, PLCB2, KYAT3, P2RY2, PTGER4, GXYLT2, CDH8, CXXC4, PI16,
CDH19, AKAP19, CCR1, IKBIP, RBPMS, PDE8A, MBP, CCN5, LOC100289058, FST, C4orf50, CPD, ZRANB3, CEBPE, CHRNA7, MND1, PCDH17, DIPK1C, CABYR, LOXL1, TSPAN31, DENND1C, CABCOCO1, SALL3, CFD,
KIF5B, MYBPC1, POPDC1, IFT70A, SHC4, KCNH8, BARD1, CCDC170, CAT, HPGDS, CCDC152, ALB, ZZZ3, ARHGAP28, PLCG2, FAT4, LDOC1, PRSS12, CTSC, CCL2, COL12A1, CH25H, ARID5B, NEK11, RAB8B,
LRRC7, ZNRD2, P3H2, ANKRD30BL, PML, MBNL3, GAL3ST4, RAP2B, CCN2, ASAP1, CDH6, C16orf46, TBX3, VSIG4, LUZP2, RNASET2, ARHGAP24, PDZRN4, TBC1D10C, SYTL3, CFAP276, FGD5, TRIM48, MTAP, KCNK2,
VRK2, CXADRP3, GVINP1, LRRC55, PYGO2, PAMR1, ENTPD1, CCL3, RIN2, BTG3, SPATA24, EMX2, REXO1, NDC1, CLDN1, FANCL, LOC100129781, RDH10, FSCN1, NEDD9, CFAP20DC, EGLN3, ZNF883, IL1RAPL1, CABLES1,
QRFPR, MAP4K4, SEC14L2, TPTE2P3, GPR149, AGPAT1, DNAJB1, NKAIN3, DTX3L, EPSTI1, SAMD8, HORMAD1, HRH1, C11orf97, ACRV1, NAALAD2, ARSL, DOCK11, KLRC2, TOX2, DCC, RASAL1, IMPA2, HDAC11, ATP11A,
ANKRD30BP2, CCDC77, FYCO1, SLC2A5, EFCAB11, PAM, LGALS8, RXRG, NT5E, LRIG3, TTC28, SHROOM2, TRIM21, TOR1A, GPR88, HHAT, DUSP7, LILRB2, DAAM2, DLX6, LOC728819, IER5L, DEF6, PAX8-AS1, PXDN,
PLPPR5, INSL5, HTATIP2, SFRP2, ID1, MCTP2, EPHB2, GFM2, GMFG, FAM204A, RAP2A, CTTNBP2, GPR160, SHTN1, ALK, ISG20, ARHGEF10, S100Z, NBL1, SLC17A8, LOC440934, PRDM16-DT, ASXL3, MYBPHL, MOCS1,
CHI3L1, CD86, ISOC1, PFDN6, LIN28B, DUSP18, MIS18BP1, DLX1, BTF3L4, ITCH, EFCAB6, ELF4, SYTL5, TATDN3, CHSY3, BST2, CD22, MGC24103, GPR183, HHEX, ANKRD18DP, ORAI1, EPCAM, DIMT1, COPB2,
RHPN1-AS1, ZNF217, CRISPLD1, RGS14, MGC2889, ECE1, TMEM229A, RCSD1, TNFAIP6, USP14, RELB, RAB3IL1, ADAMTS19, SYT6, PHLPP1, KLRC3, CCND1, SH3BP4, CPNE4, TXNDC5, IFITM3, LIMD2, ALKBH6, OR4C12, C10orf90,
UBE2L3, CRHBP, PDE11A, GSTT2, NTPCR, PTP4A1, MON1A, THEMIS2, LOC399815, PDE6B, ANO3, PRR5L, CHMP1A, GRAMD1C, BLOC1S1, LILRB1, TRIM58, SDC3, GRIP1, P2RY13, IRAG1, CSRNP3, GNA14, PCDH8, SCCPDH,
CD36, GJB2, INSM2, TAFA1, SLC17A6, C1orf53, AHR, MIR663AHG, COL11A1, KLRC1, CDH2, MIR137HG, CRYBG1, ANXA4, SERPINB8, CDC42SE2, MLKL, NPL, F11R, RHOA, DRC1, ZEB2, TENM3, SMAD2, VAV1,
TAOK1, ARRDC4, WDFY4, LDB3, RXRA, FGF13, CCDC150, COQ2, PPFIA2, NCKAP1L, LPAR1, NRAS, SH3RF3, CHMP4B, FYB1, ACSS3, FTH1P20, FNDC3B, TRIM15, LEF1, SLC9A9, CASP7, GEM, SLC9A2, WWC2-AS2,
CD53, TADA3, SLC24A1, B3GAT2, TAC3, SPATA6, CHEK2, TET2, SLC12A6, EPB41L2, SLCO1A2, EYA4, ECHDC1, NIPA1, LOC100129361, MAGEC3, DNAAF11, SLC7A2, CASP10, SP140L, CCDC178, HPSE2, SAMD4B, OLFM4, LINC00689,
ADGRL2, MYCNOS, VAV2, NUTF2, SILC1, ZFP69B, ARHGAP42, CRYGD, KPNA3, HERC6, UPRT, LACC1, CCDC158, MIR100HG, ROR2, TRPM6, SAYSD1, OXGR1, CFAP58, CD58, RAB22A, P2RY6, IGSF11, ACLY, IQCH,
C1QL2, EPHA5-AS1, APOL3, ABR, FGD4, DOCK8, HS3ST5, TNNI3, MN1, RAB6D, SPRED1, XKR9, NOP16, CTSS, BCAS1, NDRG1, CIDEA, KCNE4, L3MBTL3, PRKD1, ADA, ABLIM2, KIAA1549, P2RY12, NEK10,
FAP, DNAL1, MBNL1, PRKCQ-AS1, CCDC39, LRRC8C, GGTA1P, MAGED4B, RANGAP1, CCL28, TACC1, PRDX6, HTR2C, MTURN, STEAP1, JAG1, FIGN, NPHP1, CHMP1B, PDYN, ZFYVE1, TAX1BP3, TRIM71, SLC39A11, ZFHX3,
LRRC43, ZFP36L2, PCDH11X, CXADR, PALM2AKAP2, ZCWPW2, LOC100240735, CD248, SYNPO2, EXOC6B, PTPRJ, LOC145837, ATP8A1, LMF1, PTRH2, MRPL55, NECAB1, STAB1, TGFB2, NMI, PTGFR, RAPGEF3, CLIC5, PDK3, SESN3,
CCDC71L, KCNH5, NRSN1, TXNDC9, MALL, RALA, CFI, CSMD3, CYRIB, HMGCS1, THBS4, RORB, WNT10B, KLK5, PSMB2, PPP1R36, PARP4, GLRA3, ARL8A, SYT16, PARP9, S100A1, LTBP1, IL18R1, FECH,
AGPAT4, DACH2, OSBPL6, MYOZ2, BCAP31, NPR3, PLPPR3, NPY5R, MCUB, CTSV, CFTR, LRP11, B3GALT6, STAT4, ARHGDIB, NLRP3, KDM1B, TRIM22, GNG10, TPPP2, FRAS1, MAST3, PRR18, CGNL1, CYTH4,
EFCAB3, PXMP4, PLXDC2, CREM, C1orf52, TMC6, TRIM59, CXCL1, COBL, HSPB8, AGA, CYP7B1, PROS1, MAFF, ARHGAP25, DCUN1D4, GJB6, APLF, CSF1R, GFRA1, IL13RA2, DNAAF19, TEX26, LINC00839, BABAM2,
TMEM167B, PCDH7, SNORC, SOX2-OT, FAS, PAWR, L3MBTL4, APOC2, FAM124A, FBXL7, PLS3, PIK3CG, LINC01102, TRIM34, GNAQ, KCTD17, POU3F2, LRRC1, FTL, ZFHX4, SLC49A4, TMEM132C, STK32C, PJA2, KLRC4,
CLPTM1L, DGAT2, NDUFAF3, GALR1, XPR1, PTPN14, ZC3HAV1, NETO1, FAM78A, ST6GAL1, CCDC122, WDR1, HENMT1, SMURF1, SELENBP1, C1QA, DKK2, TMEM100, ARPC3, NWD1, BIN2, TSR1, LRRC8D, SQOR, SIPA1L2,
TBC1D10A, PCOLCE2, TRPV3, RNASEH2C, GBA1, LMO1, GPC4, C1D, BTC, APLNR, VWDE, ASAP1-IT1, ENY2, RANBP3L, FMN1, BICC1, UXS1, PWWP3B, FSIP1, CDH1, PDGFD, CENPO, ADAM28, GABRA5, PEDS1,
DNAAF4, CSF2RA, LYRM9, F13A1, EYA2, FKRP, GCLC, PDGFB, ITM2C, ENPP4, USP5, FAR2, TTL, PLAAT4, LDB2, DIO2, OCIAD2, DDX60L, C1orf198, SLC7A7, GPATCH2, NSUN3, SMIM10L2B, POMP, PDGFRA,
DHRS9, ZMYM2, CPO, MRPL19, DLEU7, KCTD4, DCLK2, GARIN1B, RHOU, RASSF5, CLINT1, TPD52L1, ATAD2, FREM3, RAB7A, SPX, NTSR2, PTPRF, IPO11, HYCC1, ARHGEF4, ATOH8, MNDA, NFASC, RECQL5,
NOSTRIN, TOMM34, WDR44, C1QTNF9B, ANKRD55, SOWAHC, FAM9B, MGC45800, MAPRE1, ITGA1, CD276, GSTO2, NELFE, UBALD2, HERC5, CERS1, EDIL3, NTAN1, PDE4B, QTMAN, SCFD2, SLC1A4, SLC14A1, PSRC1, SLC40A1,
C15orf62, ARRDC2, ADAP2, TRAPPC1, DUSP22, EPS15, ITPRIPL2, PABIR3, ERBIN, DPP10, METTL8, POMGNT1, NUDT3, TMEM53, C1S, NRG3, PRXL2B, CD34, MOGAT1, OCIAD1, IRS2, ZMPSTE24, SIL1, PLXND1, SGCD,
CRIM1, BEND5, HSPA2, CPPED1, CLIC3, EVI2B, CEP20, E2F3, TMEM150C, C2CD2, STOX1, GDPD2, NOX4, FOXL2, IL10RA, HHIP, SLC35F1, ELL2, IFT70B, DNAH6, RHOB, SH3GLB1, C11orf71, NUDT21, BZW1,
CHMP2B, ENKUR, SAR1A, ACKR3, SATB2, FZD5, PPFIBP1, BHLHE40, ROMO1, S1PR5, SOX11, IFT80, LIPA, IFI44L, TPP1, GRHL2, ANTXR2, SYT17, EHF, HTR4, THY1, GMIP, TIPE3, PPP2R2A, OLR1,
HSPA4, PRB2, DAW1, TRIM49, ARNT2, SPTBN1, HSD17B4, DENND3, MT1G, CYBB, CLCA4, OSBPL3, RGS4, GLUD1, SYT10, DNAJC6, ANO5, RAB40B, OAS1, IMPA1, RAB7B, LHPP, CYP46A1, PDCD10, C6orf89,
INF2, TSGA10, TCF7L2, GRB14, BAIAP3, MAMLD1, RHOBTB1, SLC25A18, ITGB3, MR1, SERINC5, KCNQ3, SASH1, PDE6H, ETS2, JUNB, ATOX1, BDH2, TOX, C12orf76, DENND1A, CNKSR3, VSTM2B, KIF9, QTRT2,
IKZF1, CHEK2P2, CEP41, PSTK, B9D1, HTR2A, PTAFR, ST6GALNAC3, CD52, PTDSS1, BMP8A, PRKAR1A, RASA3, TANC2, TLL2, FOSB, ZNHIT1, DYNC1I2, MRPS17, RASL10B, DMRT2, PCDH15, PLSCR1, STXBP6, REST,
PEAK1, TM9SF3, CT45A1, PSAT1, CTNND1, FKBP11, FBXO7, SDK2, PROC, SARAF, RIOX2, MT1E, CAPZB, ENOX1, LMO3, RRM2B, SDC4, PADI2, ARHGAP1, CPNE5, GSAP, FDFT1, SLC25A37, LAMP2, SLC30A1,
CACUL1, NRARP, SH3BGRL, KLF4, ICAM1, BLOC1S6, SCO1, EFNB1, ARMCX2, TRIM6, CDRT15P3, RRP36, TLN2, SLC25A33, TMSB4Y, IMPACT, CELSR2, AGRN, ERLEC1, GRID1, LAMC3, ZNF277, F3, MIR1915HG, LEPR,
SALL1, WDR35, BLNK, KIF26A, GEN1, VWA5A, PPP2R5A, OPALIN, LOC150519, TBC1D26, VCPIP1, CYB5D1, NABP1, TMEM196, SLC39A10, E2F1, LMBRD2, SELPLG, RAD51B, COL9A2, GIMAP8, LIMCH1, GLT8D2, LARP1, ACAN,
PTPN13, LAMA3, HAVCR2, DNAJB4, CFL1, FKBP5, CACNA1E, STX17-AS1, FCGR2A, MAPRE2, MYOF, NDST1, GAB1, KXD1, GIMAP1, ANKRD13C-DT, TAX1BP1, NUS1, EGFL6, LHFPL2, WDR7, APOC1, SUB1, WIPF1, TENM2,
TMEM33, TMEM135, SLC15A3, TAF7L, CTIF, EOGT, LRRIQ1, FTCDNL1, VAC14, B3GALT2, CX3CR1, THBS2, NORAD, FCGR3A, FAM47E, PLAAT2, DOCK1, TPST2, CSGALNACT1, GALNT2, SMARCAL1, LRP5L, TXNRD1, FLRT2, SH3BGRL3,
LGALS9B, LAYN, CFAP73, DOCK10, CCNA1, PTPRH, VXN, SPR, POC1A, LPCAT2, SOX10, MDH1B, CDC27, TLR3, IGSF22, LTBP4, PPP2R2C, PTGIS, NPY1R, C2orf80, CHRM3, POU3F1, KIF6, RASGRF2, PPP1R42,
TMEM131L, ZNF516, KCNB2, ZMAT3, EXO1, NUDT15, LINC03122, RLBP1, AZIN1, CAB39, BRINP2, LOC100132831, TPM3, PNLDC1, BMP6, GALK2, ZMYM3, PHLDA1, BASP1, RFFL, RGS9BP, RAB11B, GRIN3A, MACIR, LAMP1,
SLC1A1, HMGN5, OPA1, MT2A, PPP1R26, TRIM45, SLCO1C1, BHMT2, TCP11L1, POLE4, AP2B1, AMN1, TAF10, SCARB1, PABIR2, CFAP119, PFKFB2, COPG1, GNAI2, CRYBG3, PRDM16, DNAJC13, MED28, PARP8, ADM,
DYNC1LI2, TMTC1, DCTN1-AS1, ATRNL1, AGTPBP1, TEN1, SOX6, LOC339803, CACNG6, GDF1, TBC1D22A, DYSF, MMS22L, HMMR, ACOX3, WASF2, CCNY, C1QTNF7, NTN4, MRPS33, APBB1IP, LACTB2, STBD1, SRPK2, KLF2,
ISG15, EFHD1, MFSD12, OCA2, ITPR2, IFI44, PPP2R5C, CCK, TRPS1, CTSO, FAM13C, PRRG1, MORN5, GNG12, AHCYL2, ZMAT4, KRT6C, LRRCC1, PACC1, RGS18, CCDC90B, SNX9, SP110, CD109, PHLDB2,
LINC01116, CDH12, LOC442113, VPS50, LOH12CR2, RAP2C, HSDL2, QPRT, TCTA, RNASE6, CYB5B, HIGD2B, ANO6, WASHC3, RNF181, TSPAN6, APC, ADAP1, AK5, PCDH10, TNC, SMOC1, FYRD1, ABCC9, MVB12B,
RNASE1, LRMDA, DYNLRB1, GPR37, VSTM4, ADGRF5P1, PITPNC1, ARPC5, AR, KIF17, SLIT1, RAB6C, PRKACB, SCARA3, GLIS3, TDRD7, MAGT1, IFI30, TMEM63B, PEX2, GNB4, AASS, GALNT6, RNF125, LGALS9C,
PRKCQ, EPB41L4A, DUSP6, PTPN11, PALMD, HTR7, IL13RA1, TAMALIN, KIAA1671, EMG1, CENPN, SNX1, ZNF106, VPS41, BATF2, NRGN, PTPRC, ARAP2, SPRR2G, CAP1, SH3BGRL2, WLS, RAB5C, GINS4, SIK1,
USP35, ETS1, FN1, APOLD1, DYNLT3, LRRTM4, AP5S1, MLEC, NID2, OLIG2, DRD5, HSPA9, TBC1D13, RNF144B, TGFBR2, CAMK2N1, ROPN1L, MFSD6, BRMS1, LOC100131532, PDCD6IP, SLC30A9, KIF11, CREG2, IGSF1,
PBXIP1, LPAR6, HSP90AA1, APLP1, MXRA5, CLIC4, NEO1, YES1, SSTR1, DUSP19, CYB5D2, ZC3HAV1L, TXLNB, STAT6, CHMP7, EMX2OS, UHMK1, SOX5, ADI1, LINC01140, ST8SIA4, SPEF1, SLC3A2, MRO, NPC2,
SORCS1, LYLDT1, EIF3J, KCNJ2, CEBPB, DRC9, INPPL1, USP6NL, IGFL2, VSTM1, SKAP1, TMED5, HSPB1, SLC39A8, FRK, SAT1, NPNT, HABP2, RTKN2, CANX, TNFSF13, DGKB, SYNJ2, NKX6-2, TIMP2,
CDC50A, ENAH, IL18, DIAPH2, CIMAP3, PDZD2, KCNA6, DLX5, RNF11, CIB1, DCTN5, GLUD2, PHF11, ZCCHC24, APP, PSENEN, RBM24, CLPB, CPM, RHBDL2, PDLIM7, UFL1, SHC3, AGMAT, PXDNL,
RAB27B, STK24, PANX1, MAN2A1, KCNA5, MOBP, ITGA2, HSPBP1, TBC1D7, TENM4, SPECC1, GUK1, PPIF, BTBD9, FBLN5, PRDM11, SETD3, GPR17, DCDC1, ATP6V0A4, HHATL, MX2, DSCAM, FAM174B, CC2D2B,
ZDHHC24, AKIRIN2, POPDC3, GTF2F2, TSHZ2, NHS, PCDH11Y, APOD, LIAT1, FAM229B, HNRNPH2, DYNLL1, IL1RAP, CCDC68, PRKD2, SHB, SLC30A10, CYSTM1, HSPD1, MYDGF, TMEM47, CMAS, EXOC3-AS1, SLC48A1, TNIP2,
SMARCA5, SAMD9, FILIP1, AKIRIN1, GRIN2B, CETN4P, KDR, FTHL17, SLC10A4, LRRTM1, SLC25A20, LOC728024, MMP28, PTPRO, ARL8B, RPP40, BACE2, ATL1, ACOT13, STARD13, LINC01551, SLC13A5, MAOA, COL4A5, RAB10,
ERICH5, PIP4K2A, FLI1, LOC100130691, CIMIP5, GIMAP4, ITGB8, ADCY7, F8, COBLL1, PRTFDC1, SORT1, IDS, JAKMIP1, ELFN2, TNFRSF1A, TYROBP, ZWINT, CDCA7, ACVR1C, SERF1B, MOV10, CAST, LINC-PINT, ALDH6A1,
NLK, NIP7, HSPA1A, DIPK1A, TAF8, ZNF469, LHFPL3, PDGFC, VMA21, PTGS1, GADD45A, JAM3, NOTCH1, PAM16, FGFR1OP2, FAM149A, SPIC, RHPN1, AMFR, NTNG1, SIGLEC11, POU2AF1, IMP4, NLGN4Y, BATF,
ACTR3, ARC, CORT, TOMM20, PPP1R3C, POU6F2, CCN3, OR2L13, WNK3, TRAPPC10, PLPPR4, HMG20B, ATG7, SECISBP2L, TNIK, SCARB2, TXN, SDCBP, FOXA2, PPEF1, ARHGEF6, NCBP2, MAST4, RASGRP3, ANKRD30B,
HSFY1, B3GNT2, DHRS3, SNX22, CCAR2, EMC10, WDR47, FILIP1L, RSPH1, TP53I13, TOP1MT, CA2, BMP8B, HEXA, PPP2R2B, FAM20B, RIGI, PARP14, EFHB, FOXQ1, SERPINI1, DYDC2, RNF24, SHISA5, FBXO32,
WNT4, GDAP1, SLC44A1, CD33, ANLN, RTF2, DRC2, TMCC3, CALY, PGRMC1, ACSL4, SPTLC1, LETR1, PTGFRN, CAMKV, PRICKLE2, PALLD, YWHAE, PARD3, PLAAT3, MARCHF4, TMEM191C, GPT2, GPR62, MRC2,
KCTD10, LGI3, DDX60, COL25A1, TGFBR3, MRC1, COL9A1, FARP1, SUSD5, SVIP, RSAD2, LINC00239, EIF2AK2, AQP9, DEMA1, OAT, TMEM232, MID1IP1, NCALD, TMEM191A, ARL1, ASTN1, ITGA6, CCN1, GLUL,
SLFN5, MAFK, DAP, RHOQ, RASAL2, MPEG1, CORO6, FOLH1, ACTB, LRRC27, FAF1, FAM86B3P, MLF1, LST1, SEPTIN10, PRKCA, IQGAP1, CFAP251, AQP4, DTD1, ATP2C2, DPYD, RAB6A, LAMTOR1, ODAD2,
SYDE2, NAT16, SLC71A1, COX16, IQCJ, TRIP12, ST3GAL5, SDHAF3, EVI2A, SPIN4, SIPA1, LRRK2, SRP14P1, CTNND2, SLC6A11, SH2B3, OAF, RGS1, RASGEF1B, VWA1, DEPDC4, PLAU, RCBTB1, UBA7, OR7E156P,
MYO10, TMEM132B, LOC389199, PPIC, GNG8, ZNF503, TEX264, SCN7A, SNX7, RPA4, ELFN1, DNAI3, LINC01098, GRAMD2B, CD226, PEDS1-UBE2V1, ANKRD45, CPT1A, SLC27A5, LZTS1, CXCR4, FKBP9P1, EIF5A2, XAF1, WDR48,
PCYOX1, ERBB4, SLCO2B1, ARFGEF2, CYFIP1, CYP1B1, TMEM42, ERMN, CGB1, FAM81A, RTL8C, NNT, MAL, DNAJC25-GNG10, ADGRF5P2, SACS, PLEKHG1, KCNJ8, FZD4, TMEFF1, EBI3, DSP, RFX8, RIMBP2, MT1B,
PLK2, KCNIP1, CALCOCO2, DPCD, STX7, FAM162B, GMPR2, ACAA2, HTR1F, TMEFF2, IFITM1, FMOD, TMEM45A, ASPA, SNTA1, CCDC13, HYOU1, HSPA12A, MT1H, NPY, RAB36, RTKN, CFAP221, FAM238C, CTTNBP2NL,
BEND4, IFITM2, SEL1L2, AASDHPPT, GPC5, FAM161B, REEP5, TGFB1, ATP2C1, MTMR6, CNTNAP2, CSPG5, GNA12, UQCR11, ETFRF1, KIF19, FAM120AOS, MSMO1, HES1, PRR23B, CCDC160, MYH9, TUSC2, CACNB1, ARL6IP5,
TTC23L, HEMK2, DOK5, RSPH14, SYT11, HTRA2, SUCLG2, NEK3, IFIH1, UBLCP1, LOC440084, PDE8B, LOC100288911, FKBP9, BOLA2, BRCA1, DLGAP2, FANCF, KPNA1, SH3RF1, NMU, TMEM171, PDE7B, KPNA2, TOR3A,
ANAPC15, KIAA0930, SRP19, GDI1, CCDC14, UBXN8, HIGD1A, TMEM268, BMP2, LOC100289350, NRP1, SNX10, DCN, BLVRB, AIF1, CIAO1, FDX2, ABCA1, VASH2, PEX19, OSBPL8, HDAC1, DESI1, CYB5R2, PRDM5,
TPPP3, PLIN1, CCDC85B, RPRD1A, MTTP, MPV17L2, WARS1, FBN1, CHIC1, KIF2A, SLC1A2, SLC38A3, EYA1, DNAJC19, ADARB2, AP3B1, CDH4, NLGN3, C1QC, IFT54, AEBP1, COL9A3, TMEM123, MATR3, APCDD1,
TLCD5, MRPL41, ALCAM, CNDP2, TMED2, MOXD1, C19orf53, CDKN1C, DDI2, MAG, OR7E24, TMEM208, PHLDA2, CFAP157, CHCHD5, DEFA5, B3GNT7, BRAP, GLRX2, CCDC92, TMEM144, ASB1, TSPAN3, TULP4, BRD3OS,
TTF2, RAC2, PRMT2IP, MT1X, PHGDH, PECAM1, HMGB3, SHC2, SPAST, TMEM181, EDN3, PTGES, IL4I1, TRAF5, CPOX, DNAH7, CNOT11, PHLDA3, FGF7, NAV1, CMPK2, PRKCSH, FRMD4B, MGAT4C, TNS1,
FARSB, TPPP, PARD3B, SIGLEC10, FOXF2, SURF4, LHX2, SLC66A3, NICOL1, CCL3L1, TP53TG1, RBMS3, RBM34, DHODH, DNAJA4, SAPCD2, PRKAR2B, RIPK2, TESPA1, GTPBP4, CTNNA2, ENPP2, NEMP2, RNASEH1, TLK1,
CMAHP, GNAI1, P2RY1, SNRPD2, SLC26A4, POLD4, COX6B1, UBR7, ACVRL1, RIIAD1, STX17, CLSPN, MINDY4, SYNJ1, PTGES3, ATXN10, TSPYL5, VILL, SHISA9, CAVIN2, ANKRD24, EFL1, FAM20A, SPSB1, ARSF,
BCL11B, MTA3, GIMAP5, LRP5, ACTR2, PCDH19, EPAS1, URB1-DT, EZR, OR7E36P, YIPF1, WBP11, YBX3, CNP, GREM2, B4GALT2, CTNNA1, KDELR2, ABCA9, IDH2, C16orf95, CHEK1, CBR1, GLYR1, FGF1,
GPATCH4, RNASEL, BEX1, TAPBPL, CHST15, UBQLNL, KCNS3, CX3CL1, MT1L, B3GNT9, MDGA2, STYK1, PAX8, CD164, ACAT2, CDK18, DCHS2, ATRN, GNL3, RAB14, USB1, GADD45GIP1, MRAP, ZNF396, SLC6A13,
PLB1, ANK2, PACRG, UBE2H, SOWAHD, HSPH1, BTBD1, JOSD2, LRIG1, C2CD4C, ADGRB1, PIEZO2, BLID, CCDC127, EGFL7, MITF, NEIL2, FAM177A1, BEX4, RAB5A, NIM1K, MARCHF2, CLEC14A, LYRM4, LRRC2,
BCL11A, NDUFA3, KIF21B, INTU, SRPRA, OPHN1, C1GALT1, TMOD2, SMIM10L2A, MAN2B2, SQLE, NDUFAF8, OVOS1P, USP32, ANXA3, NCAM2
